Gene set: Uterus-vascular Associated Smooth Muscle Cell
Species: Homo sapiens
Database: Enrichr library Tabula Sapiens
Set type: marker genes of a cell type
Resource: https://tabula-sapiens-portal.ds.czbiohub.org/

Genes (100):
ACTA2, ACTG1, ADIRF, B2M, C11orf96, CALD1, CEBPD, DSTN, EEF1A1, EIF1, FAU, FTH1, FTL, GADD45B, GAPDH, H3-3B, HSPB1, IER3, IGFBP7, JUND, LDHA, MGP, MT-ATP6, MT-CO1, MT-CO2,
MT-CO3, MT-CYB, MT-ND2, MT-ND3, MT-ND4, MT1A, MT1X, MT2A, MYH11, MYL6, MYL9, NACA, NFKBIA, PDK4, PTMA, RPL10A, RPL11, RPL12, RPL13A, RPL14, RPL15, RPL18, RPL18A, RPL19, RPL21,
RPL23A, RPL26, RPL29, RPL3, RPL30, RPL32, RPL34, RPL35A, RPL37, RPL37A, RPL39, RPL41, RPL5, RPL6, RPL7A, RPL8, RPL9, RPLP1, RPLP2, RPS13, RPS14, RPS15, RPS15A, RPS16, RPS18,
RPS19, RPS2, RPS21, RPS23, RPS24, RPS27, RPS27A, RPS28, RPS3, RPS3A, RPS4X, RPS6, RPS7, RPS8, RPS9, S100A4, S100A6, SOD2, SPARCL1, TAGLN, TMSB4X, TPM1, TPM2, TPT1, VIM
